# cysteinyl-tRNA aminoacylation

Organism: Homo sapiens
Source: Gene Ontology annotations
Aspect: biological process
Evidence codes: IBA biological aspect of ancestor; IDA direct assay; IEA electronic annotation; IMP mutant phenotype

The process of coupling L-cysteine to cysteinyl-tRNA, catalyzed by cysteinyl-tRNA synthetase. A cysteinyl-tRNA synthetase is a class-I synthetase. The activated amino acid is transferred to the 2'-OH group of a cysteine-accepting tRNA. The 2'-O-aminoacyl-tRNA will ultimately migrate to the 3' position via transesterification.

Genes annotated directly (2):
- CARS2 (cysteinyl-tRNA synthetase 2, mitochondrial): involved in, IMP PMID:29079736; IEA; IBA
- CARS1 (cysteinyl-tRNA synthetase 1): involved in, IDA PMID:10908348; IDA PMID:11347887; IDA PMID:17303165; IEA; 1 more

Identifier: GO:0006423
Parent terms: is a tRNA aminoacylation for protein translation
